Echovirus 5 (strain Noyce): curated Gene Ontology annotations
Source: UniProt-GOA
Evidence codes: ISS sequence or structural similarity

positive stranded viral RNA replication (biological process, GO:0039690)
- Q9YLJ1 (Genome polyprotein): involved in, ISS

symbiont-mediated activation of host autophagy (biological process, GO:0039520)
- Q9YLJ1: involved in, ISS

symbiont-mediated suppression of host mRNA export from nucleus (biological process, GO:0039522)
- Q9YLJ1: involved in, ISS

symbiont-mediated suppression of host translation initiation (biological process, GO:0039606)
- Q9YLJ1: involved in, ISS

host cell cytoplasm (cellular component, GO:0030430)
- Q9YLJ1: located in, ISS

host cell nucleus (cellular component, GO:0042025)
- Q9YLJ1: located in, ISS

ribonucleoside triphosphate phosphatase activity (molecular function, GO:0017111)
- Q9YLJ1: enables, ISS
